# ureter urothelium development

Organism: Canis lupus familiaris
Source: Gene Ontology annotations
Aspect: biological process
Evidence codes: IEA electronic annotation

The process whose specific outcome is the progression of the urothelium of the ureter over time, from its formation to the mature structure. The urothelium is an epithelium that makes up the epithelial tube of the ureter.

Genes annotated directly (1):
- OSR1 (odd-skipped related transcription factor 1): involved in, IEA

Identifier: GO:0072190
Synonyms: ureter epithelium development
Parent terms: is a epithelium development; part of ureter development
